# interleukin-10 receptor complex

Organism: Macaca mulatta
Source: Gene Ontology annotations
Aspect: cellular component
Evidence codes: IEA electronic annotation

A protein complex that binds interleukin-10 (IL-10) and that consists of, at a minimum, a dimeric interleukin, an alpha and a beta chain as well as optional additional kinase subunits. The alpha chain binds IL-10 with high affinity and subsequently binds the common beta receptor chain that forms part of multiple interleukin receptors.

Genes annotated directly (2):
- IL10 (interleukin 10): part of, IEA
- IL10RA (interleukin 10 receptor subunit alpha): part of, IEA

Identifier: GO:1905571
Synonyms: IL-10 receptor complex; IL-10-receptor complex; IL10 receptor complex; interleukin-10-receptor complex
Parent terms: is a signaling receptor complex
